protein-arginine omega-N symmetric methyltransferase activity
Rattus norvegicus, Gene Ontology annotations

Catalysis of the addition of a second methyl group to methylated peptidyl-arginine. Methylation is on the terminal nitrogen (omega nitrogen) residue that is not already methylated, resulting in symmetrical peptidyl-N(omega),N'(omega)-dimethyled arginine residues.

Identifier: GO:0035243
Synonyms: protein arginine omega-N symmetric methylase activity; protein arginine omega-N symmetric methyltransferase activity
Parent terms: is a protein-arginine N-methyltransferase activity
Aspect: molecular function
Evidence codes: IBA biological aspect of ancestor; IEA electronic annotation; ISO sequence orthology; ISS sequence or structural similarity

Genes annotated directly (4):
- Ndufaf7 (NADH:ubiquinone oxidoreductase complex assembly factor 7): enables, IEA; ISS; IBA; ISO
- Prmt5 (protein arginine methyltransferase 5): enables, IEA; ISO
- Prmt7 (protein arginine methyltransferase 7): enables, ISS; IEA; ISO
- Prmt9 (protein arginine methyltransferase 9): enables, IEA; ISO
